Compound: WAY-301350
Species: Homo sapiens
Database: Probes & Drugs

Targets (5):
- HSD17B10 (hydroxysteroid 17-beta dehydrogenase 10): biochemical pActivity 4.5
- MAPK1 (mitogen-activated protein kinase 1): biochemical pActivity 5.05
- RORC (RAR related orphan receptor C): biochemical pActivity 4.6
- TP53 (tumor protein p53): biochemical pActivity 5.3
- TSHR (thyroid stimulating hormone receptor): biochemical pActivity 4.5
